# signaling receptor activity

Organism: Mus musculus
Source: Gene Ontology annotations
Aspect: molecular function
Further genes annotated only to more specific terms: 2298
Evidence codes: IBA biological aspect of ancestor; IDA direct assay; IEA electronic annotation; IGI genetic interaction; IMP mutant phenotype; IPI physical interaction; ISO sequence orthology; ISS sequence or structural similarity; TAS traceable author statement

Receiving a signal and transmitting it in the cell to initiate a change in cell activity. A signal is a physical entity or change in state that is used to transfer information in order to trigger a response.

Genes annotated directly (64):
- Or51e2 (olfactory receptor family 51 subfamily E member 2): enables, IDA PMID:23401498; IEA
- Fzd4 (frizzled class receptor 4): enables, IGI with UniProtKB:Q9QZH0 (occurs in hippocampal neuron; part of Wnt signaling pathway) PMID:25424568; ISO; IEA
- Cd200r2 (Cd200 receptor 2): enables, IDA PMID:15274657; IEA; IBA
- Tek (TEK receptor tyrosine kinase): enables, IPI with Angpt1 PMID:8980223; IEA
- Cubn (cubilin): enables, TAS PMID:10766831
- Robo4 (roundabout guidance receptor 4): enables, IDA PMID:12941633; IEA
- Klrb1f (killer cell lectin-like receptor subfamily B member 1F): enables, IDA PMID:21409442; IBA
- Rack1 (receptor for activated C kinase 1): enables, ISO PMID:11099474
- Sigmar1 (sigma non-opioid intracellular receptor 1): enables, IDA PMID:14622179; IBA
- Vpreb1a (V-set pre-B cell surrogate light chain 1A): enables, IPI with Igll1 PMID:8625987
- Cd244a (CD244 molecule A): enables, IBA; ISO
- Atrn (attractin): enables, IPI with a PMID:11137996
- Jmjd6 (jumonji domain containing 6): enables, IDA PMID:10811223
- Folr1 (folate receptor alpha): enables, TAS PMID:11111049; IBA
- Edar (ectodysplasin-A receptor): enables, IMP (part of cytokine-mediated signaling pathway) PMID:19619491; IEA
- Cxcr3 (C-X-C motif chemokine receptor 3): enables, ISS; ISO
- Neo1 (neogenin): enables, IPI with Ntn3 PMID:15520228; IPI with Lrig2 (occurs in neuron) PMID:26651291; IPI with Lrig2 (occurs in brain) PMID:26651291; IPI with Rgma PMID:26651291
- Bsg (basigin): enables, IEA; ISO; ISS
- Gipr (gastric inhibitory polypeptide receptor): enables, TAS PMID:10611300
- Slamf8 (SLAM family member 8): enables, IDA PMID:25799045; IBA
- Ppara (peroxisome proliferator activated receptor alpha): enables, IDA PMID:12802337; IEA
- Tnfrsf1a (tumor necrosis factor receptor superfamily, member 1a): enables, IDA PMID:1647956
- Cd36 (CD36 molecule): enables, IMP PMID:38198890; IEA; ISO
- Pvrig (poliovirus receptor related immunoglobulin domain containing): enables, IEA; IBA; ISO
- Rtn4rl1 (reticulon 4 receptor-like 1): enables, ISS; IEA; ISO
- Prtg (protogenin): enables, IPI with Dnajb11 PMID:20335479
- Tex264 (testis expressed gene 264 ER-phagy receptor): enables, IEA; ISO PMID:31006538
- Erbb3 (erb-b2 receptor tyrosine kinase 3): enables, IDA (part of ERBB2-ERBB3 signaling pathway; occurs in plasma membrane; directly positively regulates protein tyrosine kinase activity) PMID:8702723
- Slamf1 (signaling lymphocytic activation molecule family member 1): enables, IDA PMID:25799045; IEA; IBA
- Adipor2 (adiponectin receptor 2): enables, IDA PMID:12802337; IBA
- Adipor1 (adiponectin receptor 1): enables, IDA PMID:12802337; IBA
- Klrb1c (killer cell lectin-like receptor subfamily B member 1C): enables, IDA PMID:10229823; IDA PMID:10229828; IBA
- Izumo1r (IZUMO1 receptor, JUNO): enables, IPI with Izumo1 PMID:24739963; IBA; IEA; ISO
- Pla2r1 (phospholipase A2 receptor 1): enables, ISS; ISO; ISS PMID:8550569
- Klra1 (killer cell lectin-like receptor, subfamily A, member 1): enables, IDA PMID:12858173; IBA
- Treml1 (triggering receptor expressed on myeloid cells-like 1): enables, TAS PMID:12393607
- Notch3 (notch 3): enables, IEA; ISS; ISO
- Cd200r1 (CD200 receptor 1): enables, IDA PMID:15274657; IEA; IBA
- Nectin1 (nectin cell adhesion molecule 1): enables, IDA PMID:11090177
- Fpr3 (formyl peptide receptor 3): enables, IDA PMID:12218158; ISO
- Nlgn3 (neuroligin 3): enables, IBA; ISO
- Pear1 (platelet endothelial aggregation receptor 1): enables, IDA (part of platelet aggregation; occurs in platelet; occurs in plasma membrane) PMID:27614188
- Itga5 (integrin alpha 5 (fibronectin receptor alpha)): enables, IDA (part of response to muscle activity; occurs in hepatocyte; occurs in plasma membrane) PMID:36812915; IBA
- Clec4e (C-type lectin domain family 4, member e): enables, IDA PMID:18776906
- Lrrc19 (leucine rich repeat containing 19): enables, IDA PMID:19679103; IBA
- Avpr2 (arginine vasopressin receptor 2): enables, IGI with Irak1 (part of positive regulation of intracellular signal transduction) PMID:10395695; IMP (part of positive regulation of intracellular signal transduction) PMID:10395695
- Fpr2 (formyl peptide receptor 2): enables, IDA PMID:12218158; ISO
- Gfra1 (glial cell line derived neurotrophic factor family receptor alpha 1): enables, TAS PMID:10331972; IEA; IBA
- Trem2 (triggering receptor expressed on myeloid cells 2): enables, IMP (occurs in microglial cell) PMID:29518356; IEA; ISO
- Glp1r (glucagon-like peptide 1 receptor): enables, TAS PMID:10650925
- Klrb1 (killer cell lectin-like receptor subfamily B member 1): enables, IDA PMID:21409442; IBA
- Rtn4rl2 (reticulon 4 receptor-like 2): enables, ISS; IBA; ISO; IEA
- Cr2 (complement receptor 2): enables, IDA PMID:11728339
- Amot (angiomotin): enables, ISO; IBA; IEA
- Itgb1 (integrin beta 1 (fibronectin receptor beta)): enables, IDA (part of response to muscle activity; occurs in hepatocyte; occurs in plasma membrane) PMID:36812915
- P2rx7 (purinergic receptor P2X, ligand-gated ion channel, 7): enables, IMP PMID:12677010; IEA
- Cd200r3 (CD200 receptor 3): enables, IDA PMID:15274657; IEA; IBA
- Klrb1b (killer cell lectin-like receptor subfamily B member 1B): enables, IDA PMID:10229823; IDA PMID:10229828; IDA PMID:12858173; IBA
- Tnfrsf9 (tumor necrosis factor receptor superfamily, member 9): enables, IPI with Tnfsf9 PMID:8405064; IEA; IBA
- Sucnr1 (succinate receptor 1): enables, IDA PMID:27481132; IBA
- Btla (B and T lymphocyte associated): enables, IGI with Vtcn1 PMID:12920180; IEA; IBA; ISO
- Ephb2 (Eph receptor B2): enables, IDA PMID:11780069
- Cd200r4 (CD200 receptor 4): enables, IDA PMID:15274657; IEA; IBA
- Prnp (prion protein): enables, IMP (occurs in hippocampal formation; regulates long-term synaptic potentiation) PMID:19242475

Genes annotated directly: enables, ISO (11):
Cd300a, Cd44, Cd5, Dag1, Igsf8, Nlgn1, Rtn4r, Tcra, Tigit, Trbc1, Trbc2

Genes annotated directly: enables, IEA (106):
- Or56b1b (olfactory receptor family 56 subfamily B member 1B)
- Or51q1 (olfactory receptor family 51 subfamily Q member 1)
- Ppard (peroxisome proliferator activator receptor delta)
- Or51a24 (olfactory receptor family 51 subfamily A member 24)
- Or51aa2 (olfactory receptor family 51 subfamily AA member 2)
- Or51b6 (olfactory receptor family 51 subfamily B member 6)
- Or51f1e (olfactory receptor family 51 subfamily F member 1E)
- Or51aa5 (olfactory receptor family 51 subfamily AA member 5)
- Or51a6 (olfactory receptor family 51 subfamily A member 6)
- Or51f1 (olfactory receptor family 51 subfamily F member 1)
- Or51a10 (olfactory receptor family 51 subfamily A member 10)
- Grid2 (glutamate receptor, ionotropic, delta 2)
- Grin3a (glutamate receptor ionotropic, NMDA3A)
- Antxr2 (anthrax toxin receptor 2)
- Or51a7 (olfactory receptor family 51 subfamily A member 7)
- Tgfbr2 (transforming growth factor, beta receptor II)
- Or51a5 (olfactory receptor family 51 subfamily A member 5)
- Or51k2 (olfactory receptor family 51 subfamily K member 2)
- Notch4 (notch 4)
- Lyve1 (lymphatic vessel endothelial hyaluronan receptor 1)
- Or56b2 (olfactory receptor family 56 subfamily B member 2)
- Il10rb (interleukin 10 receptor, beta)
- Or56a5 (olfactory receptor family 56 subfamily A member 5)
- Or51ab3 (olfactory receptor family 51 subfamily AB member 3)
- Or51l4 (olfactory receptor family 51 subfamily L member 4)
- Gria4 (glutamate receptor, ionotropic, AMPA4 (alpha 4))
- Or51b17 (olfactory receptor family 51 subfamily B member 17)
- Cd7 (CD7 antigen)
- Or51ah3 (olfactory receptor family 51 subfamily AH member 3)
- Grin2b (glutamate receptor, ionotropic, NMDA2B (epsilon 2))
- Or51h1 (olfactory receptor family 51 subfamily H member 1)
- Or51f23b (olfactory receptor family 51 subfamily F member 23B)
- Or51k1 (olfactory receptor family 51 subfamily K member 1)
- Or51af1 (olfactory receptor family 51 subfamily AF member 1)
- Tnfrsf17 (tumor necrosis factor receptor superfamily, member 17)
- Gria3 (glutamate receptor, ionotropic, AMPA3 (alpha 3))
- Or51a25 (olfactory receptor family 51 subfamily A member 25)
- Or51f1d (olfactory receptor family 51 subfamily F member 1D)
- Gabrb2 (gamma-aminobutyric acid type A receptor subunit beta 2)
- Stra6l (STRA6-like)
- Or51b4 (olfactory receptor family 51 subfamily B member 4)
- Atp6ap2 (ATPase, H+ transporting, lysosomal accessory protein 2)
- Antxrl (anthrax toxin receptor-like)
- Gria1 (glutamate receptor, ionotropic, AMPA1 (alpha 1))
- Or51ac3 (olfactory receptor family 51 subfamily AC member 3)
- Or51a39 (olfactory receptor family 51 subfamily A member 39)
- Ogfr (opioid growth factor receptor)
- Or51i1 (olfactory receptor family 51 subfamily I member 1D)
- Eda2r (ectodysplasin A2 receptor)
- Or51b6b (olfactory receptor family 51 subfamily B member 6B)
- Stra6 (stimulated by retinoic acid gene 6)
- Or56b1 (olfactory receptor family 56 subfamily B member 1)
- Notch2 (notch 2)
- Or51g1 (olfactory receptor family 51 subfamily G member 1)
- Ogfrl1 (opioid growth factor receptor-like 1)
- Grin2c (glutamate receptor, ionotropic, NMDA2C (epsilon 3))
- Grik2 (glutamate receptor, ionotropic, kainate 2 (beta 2))
- Or56b35 (olfactory receptor family 56 subfamily B member 35)
- Or56a4 (olfactory receptor family 56 subfamily A member 4)
- Lepr (leptin receptor)
- Or51t4 (olfactory receptor family 51 subfamily T member 4)
- Gfra4 (glial cell line derived neurotrophic factor family receptor alpha 4)
- Or51m1 (olfactory receptor family 51 subfamily M member 1)
- Or51v8 (olfactory receptor family 51 subfamily V member 8)
- Tnfrsf19 (tumor necrosis factor receptor superfamily, member 19)
- Amhr2 (anti-Mullerian hormone type 2 receptor)
- Or51g2 (olfactory receptor family 51 subfamily G member 2)
- Or51i2 (olfactory receptor family 51 subfamily I member 2)
- Gucy2d (guanylate cyclase 2d)
- Or51v14 (olfactory receptor family 51 subfamily V member 14)
- Igf2r (insulin-like growth factor 2 receptor)
- Or51p1 (olfactory receptor family 51 subfamily P member 1)
- Or51f5 (olfactory receptor family 51 subfamily F member 5)
- Procr (protein C receptor, endothelial)
- Grin3b (glutamate receptor, ionotropic, NMDA3B)
- Or51e1 (olfactory receptor family 51 subfamily E member 1)
- Nlrp6 (NLR family, pyrin domain containing 6)
- Or51h5 (olfactory receptor family 51 subfamily H member 5)
- Or51f23 (olfactory receptor family 51 subfamily F member 23)
- Or56a3b (olfactory receptor family 56 subfamily A member 3B)
- Notch1 (notch 1)
- Or51s1 (olfactory receptor family 51 subfamily S member 1)
- Or56b34 (olfactory receptor family 56 subfamily B member 34)
- Grid1 (glutamate receptor, ionotropic, delta 1)
- Or51r1 (olfactory receptor family 51 subfamily R member 1)
- Ghsr (growth hormone secretagogue receptor)
- Grik1 (glutamate receptor, ionotropic, kainate 1)
- Gfra2 (glial cell line derived neurotrophic factor family receptor alpha 2)
- Or51a43 (olfactory receptor family 51 subfamily A member 43)
- Or51a8 (olfactory receptor family 51 subfamily A member 8)
- Grik4 (glutamate receptor, ionotropic, kainate 4)
- Or51d1 (olfactory receptor family 51 subfamily D member 1)
- Or56a41 (olfactory receptor family 56 subfamily A member 41, pseudogene 1)
- Or56a3 (olfactory receptor family 56 subfamily A member 3)
- Grik3 (glutamate receptor, ionotropic, kainate 3)
- Tnfrsf13c (tumor necrosis factor receptor superfamily, member 13c)
- Grin2d (glutamate receptor, ionotropic, NMDA2D (epsilon 4))
- Or51ai2 (olfactory receptor family 51 subfamily AI member 2)
- Or51q1c (olfactory receptor family 51 subfamily Q member 1C)
- Osmr (oncostatin M receptor)
- Or51ag1 (olfactory receptor family 51 subfamily AG member 1)
- Grik5 (glutamate receptor, ionotropic, kainate 5 (gamma 2))
- Gm30083 (predicted gene, 30083)
- Grin2a (glutamate receptor, ionotropic, NMDA2A (epsilon 1))
- Or51f2 (olfactory receptor family 51 subfamily F member 2)
- Or51l14 (olfactory receptor family 51 subfamily L member 14)

Genes annotated directly: enables, IBA (82):
Lingo4, Klra7, Tsku, Paqr5, Klra3, Tnfrsf13b, Klra4, Lingo3, Itga6, Cd2, Lrrtm1, Itgax, Nyx, Klrb1a, Itga2, Ceacam15, Itga1, Ly9, Gp1ba, Tlr2, Tlr3, Itga7, Lingo2, Chadl, Lrrc17,
Lrig2, Itga8, Klra6, Tlr6, Itgal, Cpn2, Klra5, Klra2, Lrrn1, Slamf7, Cd84, Lrrc3b, Itga3, Oxgr1, Ceacam3, Rtbdn, Lgr6, Itga11, Tlr13, Tril, Lrrn3, Paqr6, Klra8, Itgad, Folr2,
Tlr1, Lrrc24, Itgav, Tlr11, Treml4, Vasn, Itga4, Dcbld2, Itga9, Tlr5, Itgae, Slamf9, Tlr12, Lrrtm4, Cd180, Itga10, Lingo1, Lrig1, Nepn, Lrrc15, Lrrc32, Slamf6, Itgam, Lrrtm3, Elfn1,
Elfn2, Ceacam23, Itga2b, Ceacam5, Lrrc3c, Chad, Paqr9

Genes annotated directly: enables, IEA; ISO (16):
- Amfr (autocrine motility factor receptor)
- Antxr1 (anthrax toxin receptor 1)
- Cd226 (CD226 antigen)
- Cd38 (CD38 antigen)
- Cd40 (CD40 antigen)
- Gria2 (glutamate receptor, ionotropic, AMPA2 (alpha 2))
- Icos (inducible T cell co-stimulator)
- Pdcd1 (programmed cell death 1)
- Plxnb2 (plexin B2)
- Ror1 (receptor tyrosine kinase-like orphan receptor 1)
- Selp (selectin, platelet)
- Sema4d (sema domain, immunoglobulin domain (Ig), transmembrane domain (TM) and short cytoplasmic domain, (semaphorin) 4D)
- Sqstm1 (sequestosome 1)
- Thbd (thrombomodulin)
- Tlr4 (toll-like receptor 4)
- Tshr (thyroid stimulating hormone receptor)

Genes annotated directly: enables, IBA; IEA; ISO (4):
Cd93, Ager, Treml2, Klrk1

Genes annotated directly: enables, IEA; IBA (4):
Cd200r1l Gfra3 Gfral Grin1

Identifier: GO:0038023
Synonyms: receptor activity involved in signal transduction; signalling receptor activity
Parent terms: is a molecular transducer activity
Child terms with annotated genes: phorbol ester receptor activity (2); peptide receptor activity (131); nuclear receptor activity (60); transmembrane signaling receptor activity (2305); cell adhesion receptor activity (14); neurotrophin receptor activity (5); photoreceptor activity (10); coreceptor activity (58); protein-hormone receptor activity (26); urokinase plasminogen activator receptor activity (1); neurotransmitter receptor activity (95); pattern recognition receptor activity (62); corticotropin-releasing hormone receptor activity (2); advanced glycation end-product receptor activity (1); 4-hydroxybutyrate receptor activity (1); thrombospondin receptor activity (4); immune receptor activity (165)
